Curated Gene Ontology annotations of one organism
Evidence codes: IDA direct assay

heparin binding (molecular function, GO:0008201)
- P83146 (Acharan sulfate lyase 1): enables, IDA PMID:11322884
- P83147 (Acharan sulfate lyase 2): enables, IDA PMID:11322884

lyase activity (molecular function, GO:0016829)
- P83146: enables, IDA PMID:11322884
- P83147: enables, IDA PMID:11322884

Organism: Bacteroides stercoris
